GO Biological Process Annotations 2025
Organism: Homo sapiens
Source: Harmonizome
curated annotations of genes with biological processes

## purine deoxyribonucleoside monophosphate catabolic process
Genes: NT5C1A, PPY

## oxalate metabolic process
The chemical reactions and pathways involving oxalate, the organic acid ethanedioate. (Gene Ontology, GO_0033609)
Genes: HOGA1

## regulation of glomerulus development
Any process that modulates the rate, frequency or extent of glomerulus development, the progression of the glomerulus over time from its initial formation until its mature state. The glomerulus is a capillary tuft surrounded by Bowman's capsule in nephrons of the vertebrate kidney. (Gene Ontology, GO_0090192)
Genes: BMP4, NOG, PPP3CA

## positive regulation of acetylcholine secretion, neurotransmission
Any process that activates or increases the frequency, rate or extent of the regulated release of acetylcholine. (Gene Ontology, GO_0014057)
Genes: SLC18A3

## beta-glucoside catabolic process
Genes: GBA3

## regulation of lung goblet cell differentiation
Any process that modulates the frequency, rate or extent of lung goblet cell differentiation. (Gene Ontology, GO_1901249)
Genes: IL13

## otolith mineralization
The precipitation of specific crystal forms of calcium carbonate with extracellular matrix proteins in the otolith organs of the vertebrate inner ear. (Gene Ontology, GO_0045299)
Genes: ATG4B, OC90, OTOL1

## dGDP biosynthetic process
The chemical reactions and pathways resulting in the formation of dGDP, deoxyguanosine diphosphate, (2'-deoxyguanosine 5'-diphosphate). (Gene Ontology, GO_0006185)
Genes: GUK1

## carotenoid metabolic process
The chemical reactions and pathways involving carotenoids, tetraterpenoid compounds in which two units of 4 isoprenoid residues joined head-to-tail are themselves joined tail-to-tail. (Gene Ontology, GO_0016116)
Genes: BCO2

## glandular epithelial cell differentiation
The process in which a relatively unspecialized cell acquires specialized features of a glandular epithelial cell. A glandular epithelial cell is a columnar/cuboidal epithelial cell found in a two dimensional sheet with a free surface exposed to the lumen of a gland. (Gene Ontology, GO_0002067)
Genes: BMP2, FGFR2, INSM1

## glutathione derivative metabolic process
The chemical reactions and pathways involving glutathione derivative. (Gene Ontology, GO_1901685)
Genes: AKR1A1, GSTA1, GSTM1, GSTP1

## protein peptidyl-prolyl isomerization
The modification of a protein by cis-trans isomerization of a proline residue. (Gene Ontology, GO_0000413)
Genes: PDZD2, PPIA, PPIB, PPIL1

## isopentenyl diphosphate biosynthetic process
The chemical reactions and pathways resulting in the formation of isopentenyl diphosphate, an isomer of dimethylallyl diphosphate and the key precursor of all isoprenoids. (Gene Ontology, GO_0009240)
Genes: IDI1, IDI2, MVD, MVK, PMVK

## substrate localization to autophagosome
Genes: IRGQ, SMURF1, TOM1

## T cell receptor V(D)J recombination
The process in which T cell receptor V, D, and J, or V and J gene segments, depending on the specific locus, are recombined within a single locus utilizing the conserved heptamer and nonomer recombination signal sequences (RSS). (Gene Ontology, GO_0033153)
Genes: LIG4

## mineralocorticoid biosynthetic process
The chemical reactions and pathways resulting in the formation of mineralocorticoids, hormonal C21 corticosteroids synthesized from cholesterol. (Gene Ontology, GO_0006705)
Genes: CACNA1H, CYP11B1, CYP11B2, CYP21A2

## positive regulation of clathrin-dependent endocytosis
Genes: DAB2, DGKD, WASL

## cellular response to vitamin D
Any process that results in a change in state or activity of a cell (in terms of movement, secretion, enzyme production, gene expression, etc.) as a result of a vitamin D stimulus. (Gene Ontology, GO_0071305)
Genes: CYP24A1, FES, LONP1, NCOA3, SFRP1, VDR

## regulation of glutamate secretion
Any process that modulates the frequency, rate or extent of the controlled release of glutamate. (Gene Ontology, GO_0014048)
Genes: GRM7, SLC38A2, TRH

## metanephric glomerular mesangial cell development
The process whose specific outcome is the progression of a glomerular mesangial cell in the metanephros over time, from its formation to the mature structure. (Gene Ontology, GO_0072255)
Genes: PDGFB

## cell proliferation in midbrain
The multiplication or reproduction of cells, resulting in the expansion of a cell population in the midbrain. (Gene Ontology, GO_0033278)
Genes: WNT2, WNT3A

## flavin adenine dinucleotide biosynthetic process
The chemical reactions and pathways resulting in the formation of flavin adenine dinucleotide, which acts as a coenzyme or prosthetic group of various flavoprotein oxidoreductase enzymes. (Gene Ontology, GO_0072388)
Genes: FLAD1

## luteinizing hormone signaling pathway
The series of molecular signals mediated by luteinizing hormone. (Gene Ontology, GO_0042700)
Genes: EREG, LHCGR

## ceramide translocation
Genes: ABCA2, ABCB1, ABCB4

## response to bacterial lipoprotein
Any process that results in a change in state or activity of an organism (in terms of movement, secretion, enzyme production, gene expression, etc.) as a result of a bacterial lipoprotein stimulus. (Gene Ontology, GO_0032493)
Genes: SSC5D

## cellular response to progesterone stimulus
Any process that results in a change in state or activity of a cell (in terms of movement, secretion, enzyme production, gene expression, etc.) as a result of a progesterone stimulus. (Gene Ontology, GO_0071393)
Genes: ACOD1, SRC, TRERF1

## retinal blood vessel morphogenesis
The process whose specific outcome is the progression of a blood vessel of the retina over time, from its formation to the mature structure. (Gene Ontology, GO_0061304)
Genes: COL4A1, CYP1B1, LRP5

## regulation of dopaminergic neuron differentiation
Genes: DKK1, FGF20, GSK3B, TIAM1

## L-alanine catabolic process
The chemical reactions and pathways resulting in the breakdown of L-alanine, the L-enantiomer of 2-aminopropanoic acid, i.e. (2S)-2-aminopropanoic acid. (Gene Ontology, GO_0042853)
Genes: AGXT, AGXT2

## cellular response to aldehyde
Genes: PARK7, SCNN1A, SCNN1B, SCNN1D, SCNN1G

